Organism: Homo sapiens
Source: DisGeNET, curated associations
Class: Neoplastic Process

Associated genes (9):
- HMGA1 (high mobility group AT-hook 1): score 0.51; CTD; 1 papers
- CDKN1B (cyclin dependent kinase inhibitor 1B): score 0.30; CTD; 1 papers
- CSF3 (colony stimulating factor 3): score 0.30; CTD; 1 papers
- HOXB9 (homeobox B9): score 0.30; CTD; 1 papers
- INHBA (inhibin subunit beta A): score 0.30; CTD; 1 papers
- KRAS (KRas proto-oncogene, GTPase): score 0.30; CTD; 1 papers
- SMAD3 (SMAD family member 3): score 0.30; CTD; 1 papers
- BAP1 (BRCA1 associated deubiquitinase 1): score 0.30; CTD; 1 papers
- PROM1 (prominin 1): score 0.30; CTD; 1 papers

Disease: Uterine Neoplasms
UMLS: C0042138
